# Suv39h2 (suppressor of variegation 3-9 2)

Organism: Mus musculus
Source: RegNetwork

Targets (5):
Plod1, Plod2, Smad1, Smad5, Plod3
